# parasphenoid

Organism: Danio rerio
Source: Alliance of Genome Resources curated wild-type expression
Aspect: zebrafish anatomy

Long, unpaired median dermal bone that runs almost the entire length of the cranium. Contacts the prevomer anteriorly, and the prootic and basioccipital posteriorly. Anteriorly the parasphenoid is a long, thin bone that widens abruptly at the point of contact with the prootic.

Genes expressed here (20):
- abcc6b.1 (ATP binding cassette subfamily C member 6b, tandem duplicate 1): (Larval:Day 4, RNA in situ) PMID:25758222
- bmper (BMP binding endothelial regulator): (Hatching:Pec-fin, RNA in situ) PMID:19161246; (Larval:Day 4, RNA in situ) PMID:18654627; 1 more
- col10a1a (collagen, type X, alpha 1a): (Larval:Day 6, RNA in situ) PMID:16292774; (Larval:Day 4, RNA in situ) PMID:21670068; 22 more
- col1a1a (collagen, type I, alpha 1a): (Larval:Protruding-mouth, RNA in situ) PMID:30541770
- col1a2 (collagen, type I, alpha 2): (Larval:Day 4, RNA in situ) PMID:21670068
- col22a1 (collagen, type XXII, alpha 1): (Larval:Protruding-mouth, RNA in situ) PMID:30541770
- cyp26b1 (cytochrome P450 family 26 subfamily B member 1): (Larval:Day 6, RNA in situ) PMID:18927155
- dlx2b (distal-less homeobox 2b): (Larval:Day 5, RNA in situ) PMID:16534783; (Larval:Protruding-mouth, RNA in situ) PMID:16534783; 1 more
- dlx3b (distal-less homeobox 3b): (Larval:Day 5, RNA in situ) PMID:16534783; (Larval:Protruding-mouth, RNA in situ) PMID:16534783; 1 more
- dlx5a (distal-less homeobox 5a): (Larval:Protruding-mouth, RNA in situ) PMID:16534783; (Larval:Day 4, RNA in situ) PMID:16534783
- entpd5a (ectonucleoside triphosphate diphosphohydrolase 5a): (Larval:Protruding-mouth, RNA in situ) PMID:23236130
- fgf20a (fibroblast growth factor 20a): (Adult, RNA in situ) PMID:24261444
- panx3 (pannexin 3): (Larval:Protruding-mouth, RNA in situ) PMID:26183770
- runx2a (RUNX family transcription factor 2a): (Larval:Day 4, RNA in situ) PMID:30361820; (Hatching:Pec-fin, RNA in situ) PMID:24040141
- runx2b (RUNX family transcription factor 2b): (Larval:Protruding-mouth, RNA in situ) PMID:19442608; (Hatching:Pec-fin, RNA in situ) PMID:24040141; 3 more
- sgms2a (sphingomyelin synthase 2a): (Larval:Day 6, RNA in situ) PMID:41143154; (Larval:Protruding-mouth, RNA in situ) PMID:41143154
- sod3b (superoxide dismutase 3, extracellular b): (Larval:Protruding-mouth, RNA in situ) PMID:33476796
- sp7 (Sp7 transcription factor): (Larval:Day 4, RNA in situ) PMID:18927155; (Larval:Day 4, RNA in situ) PMID:18654627; 7 more
- spp1 (secreted phosphoprotein 1): (Larval:Day 4, RNA in situ) PMID:24906371; (Larval:Day 5, RNA in situ) PMID:24402279
- vdra (vitamin D receptor a): (Larval:Protruding-mouth, RNA in situ) PMID:20236534

Identifier: ZFA:0000561
Parent terms: is a dermal bone; part of sphenoid region; part of olfactory region; part of dermatocranium; part of orbital region; part of neurocranium; part of palate
